Organism: Homo sapiens
Source: Harmonizome dataset Pathway Commons Protein-Protein Interactions
Set type: interacting protein
Association: protein-protein associations from low-throughput or high-throughput protein-protein interaction data
Measurement: association by data aggregation

Genes (11):
- CEACAM1 (CEA cell adhesion molecule 1)
- CEACAM5 (CEA cell adhesion molecule 5)
- CLEC4M (C-type lectin domain family 4 member M)
- CLU (clusterin)
- CYLD (CYLD lysine 63 deubiquitinase)
- ICAM2 (intercellular adhesion molecule 2)
- ICAM3 (intercellular adhesion molecule 3)
- IKBKE (inhibitor of nuclear factor kappa B kinase subunit epsilon)
- ITGAM (integrin subunit alpha M)
- LGALS3BP (galectin 3 binding protein)
- LSP1 (lymphocyte specific protein 1)

Set: CD209
CD209 molecule. This gene encodes a transmembrane receptor and is often referred to as DC-SIGN because of its expression on the surface of dendritic cells and macrophages. The encoded protein is involved in the innate immune system and recognizes numerous evolutionarily divergent pathogens ranging from parasites to viruses with a large impact on public health. The protein is organized into three distinct domains: an N-terminal transmembrane domain, a tandem-repeat neck domain and C-type lectin carbohydrate recognition domain. The extracellular region consisting of the C-type lectin and neck domains has a dual function as a pathogen recognition receptor and a cell adhesion receptor by binding carbohydrate ligands on the surface of microbes and endogenous cells. The neck region is important for homo-oligomerization which allows the receptor to bind multivalent ligands with high avidity. Variations in the number of 23 amino acid repeats in the neck domain of this protein are rare but have a significant impact on ligand binding ability. This gene is closely related in terms of both sequence and function to a neighboring gene (GeneID 10332; often referred to as L-SIGN). DC-SIGN and L-SIGN differ in their ligand-binding properties and distribution. Alternative splicing results in multiple variants.[provided by RefSeq, Feb 2009] (NCBI Entrez Gene Database, 30835)
Link: http://www.ncbi.nlm.nih.gov/gene/30835
